# BNC2

Organism: Homo sapiens
Source: Harmonizome dataset JASPAR Predicted Human Transcription Factor Targets 2025
Set type: transcription factor
Association: target gene-transcription factor associations predicted using known transcription factor binding site motifs
Measurement: association by computational motif search

basonuclin 2.  (NCBI Entrez Gene Database, 54796)

Genes (2400):
RUNDC3B H3C7 AKR1C1 H4C15 ITM2C H2AC11 CYP4F11 ZNF679 RGPD3 FAM25G ASMT TRIM54 RNASE7 CEACAM21 PRSS58 MAGEL2 KRTAP10-5 NLRP4 RASSF8 SNX10 FBF1 CALHM6 TNFSF9 STATH SERPINA6
MYH16 CYP3A7-CYP3A51P FAM181A MICALL1 RNASE1 KLC3 COX8A CFAP46 BCL2L1 GAGE12B TTR INSL4 RELA GTF2IRD1 OSBPL10 SOCS4 LOXL2 TNIP1 LSM14A PLEKHM2 APOA5 ZNF675 CCDC141 PLP2 CYLC2
GLO1 ZNF626 KRTAP5-7 IL36G CNOT6 GPD2 CSDE1 XAGE1A SGK3 ASDURF SGCD RTF1 TEKT5 TM9SF4 FAM184A PROK1 IFNK SETD4 DTX2 ELOF1 SPDYE8 HRNR ADPGK IL1RN MAGEB5
DDX46 KRTAP10-1 KRTAP10-3 ECSIT ANO3 RFC5 IL3RA PCDHA6 LRRC53 DEFB116 TAC4 AKAP17A ZNF562 APOC3 ETS2 TRPV3 LRIF1 PITRM1 ZNF165 FGF13 NANOS3 LPXN CACNA1D CD36 IQCF1
RAB36 CCDC160 PRPS1L1 TGFBR2 DHX34 TMEM144 TEX47 TMEM156 KCTD11 CD22 LGALS7B CPA4 HSPB3 PIK3C2G TMEM67 LRRC43 OR2T5 CCDC187 PXDNL CDC73 TIMP1 ACTBL2 CYP2R1 STS ITPKC
PTPMT1 KIAA1210 CNTF LLGL1 FCGR1A EMILIN2 RPL39L FAAP100 ATP1A4 SLURP2 GUCA1C ENTHD1 ANXA8L1 SCARA5 ATAD1 CLVS1 ARL14EPL GSDMC EIF5AL1 POTEF TMIGD3 NLRP2 PCDHGC5 SPDYE1 SLAMF9
LIPE VPS72 RNPEPL1 CHST11 LNC-LBCS DNAJC15 PTH1R SPSB2 CCL20 KIF21A FSD2 ZNF674 POGLUT1 STT3A DUT-AS1 NKIRAS2 KIF1C-AS1 TRAPPC3L MMP12 SH3D19 HLA-DQA1 YJU2 AKR1B15 OR10G3 CD3D
ADRM1 BHLHA9 IL31 TRIB3 HMGCS2 SLC25A16 KIR2DL4 FTO PRR23D2 YPEL5 NAT8 OR4C5 TRIM49C BTN3A3 CFH OR5F1 BMAL1 FAH OR12D3 DNPEP NEU3 FPGS HNRNPCL4 FAM227A DISP2
OR2T11 ACOT9 PNKD ETDC TBC1D3I SLC17A2 PRR19 PIKFYVE OPN1MW3 DMTF1 BRMS1L DLC1 DYNAP SLC6A7 OR52K1 TCF7 SLC39A13-AS1 CEMIP2 SPMIP9 DNAJC5 IGF2R KRTAP22-2 OR1M1 NAA30 TRIM46
PMPCB BORCS7 CDX2 ITPRIPL1 DDC GCNT1 OR10H2 TSPAN32 CST4 SOAT1 LY9 FABP3 GNA12 PDK3 ACSM5 GET4 KCTD5 OTULIN-DT GCLC CCDC70 DDHD2 SLC9A8 UBC MYZAP TMEM265
CRKL RDH13 FCRL6 LYST CTRB1 SERPINE1 DOP1B TBC1D28 NPM1 LRRC74A ANGEL1 GLIS3 NLRP1 PTMS INF2 CSF1R ZNF185 SLU7 TRIM6-TRIM34 KCTD18 OTOL1 OR5AR1 FRMPD2 KLK2 AKR1E2
FHAD1 TMEM219 SIGLEC10 ZBTB47 SNRPA CLEC7A GUCY2C PIGU TMEM92 NUP35 SNAP25 KRTAP6-3 CCRL2 CLCF1 NPS TOM1L1 PDE6H EMP1 ZFYVE26 MAGEB6 POU5F1B CEACAM1 IBSP SPRR1B ANKFN1
GSG1 NME1 MMP25 PRAMEF26 ABT1 NDUFA9 AKAP3 PARP14 CIMIP1 SPRR3 SNX12 GIMAP6 RHOBTB3 RUNX2 SLC19A1 ZNF891 ZNF10 RHOD GPNMB SLC35E4 KIF3B SERPINB8 PBX1 GABARAPL1 EML6
PCDHA9 SYT14 VNN2 SELENOP CLK4 MRGPRX4 ACMSD OR10R2 YIPF1 RNASEL ABCB4 SLC38A8 VEPH1 SPNS1 RCVRN RTN3 S1PR4 ACYP1 MYO16 CAPN6 ACVRL1 RUSC2 AP4B1 STYK1 XKR3
SLC6A5 LILRA6 MFN2 TMEM248 TMEM150B KLKB1 F8 OR8B4 DNASE1L3 TAFAZZIN SLC6A17 SAXO5 CD84 LACTBL1 SGCA RHOBTB2 CLN8 TRIM31 KRTAP5-10 FUT2 NR5A2 PCED1B RANBP17 ZNF614 CYB5R2
CEACAM20 VPREB1 ZNF606-AS1 HLA-DQB2 PTGIR UPP1 SASH1 MINAR2 PRNP SMOX FRG1 RAET1E HTATIP2 SULT1A2 PRDX5 NLRP2B NTPCR SPACA7 CDK5RAP3 CDK10 ZFP91 DUSP13B LRRC71 SLFNL1 SCGB2A2
SERPINH1 TNFSF11 EBLN1 KLRF2 CRLF2 PCDHGA2 CLU RIMBP2 TOX2 OR9I1 MED28 EFCAB10 SPDYE2B SPDYE2 GNPDA1 ZNF623 KRTAP19-8 MAGEB18 ST18 RSPH14 SMPD1 NUDT10 CTAGE1 SSU72L3 SSU72L5
C1D HGD OR51E2 OR51C1 MOGAT1 OGT PDE8B EXOG STXBP1 CRIPTO3 LDB2 CDH19 MSANTD3-TMEFF1 CSF1 NEU2 TRAF3IP2 HSD17B3 GAD1 OR4K14 SNAPC5 TINAGL1 PBDC1 EFCAB13 ABCG1 CLCA2
TRMU DKK4 SMR3B CENPS-CORT DUSP28 PRAMEF33 S100A2 PRIM2 EREG TMEM39A DYNC1I2 TNFSF13B VDAC3 ARID1B IFIT5 ACTL7A TBC1D3G ADAMTS12 FSHB FABP9 CTCF BABAM2 ZNF160 TAFA2 SKIC8
OR2C3 CHI3L1 S100A12 MGST2 BBS2 FARP1 BEST4 KRTAP2-2 KRTAP3-2 MYBPHL BBC3 ACD RANBP3L OR5BS1 LTA DAOA PTPRA KRTAP10-2 AMOTL1 ACY1 ADGRD2 PARS2 SPTBN4 IRAK3 DRC9
OR3A1 IL4I1 ADAM18 ZNF474 ZNF475 ANKRD2 OLFM4 ZNF613 IGSF21 CHST14 EIF4EBP3 HBZ LCE3B DNAJC10 PPY CSDC2 ROBO4 SCEL IQCN FAM90A1 XAGE2 OR7D2 TMEM247 VILL IRF2-DT
KLK6 OR2B3 WDPCP SAP18 S100P TRIM48 SMCP NIBAN2 ZKSCAN1 ADRA1A NOP9 AMZ1 H2BC17 WBP2NL TAS2R42 SLC10A2 IBTK OR6K3 OOSP1 KIAA0408 OR4K2 MKKS KLRK1 REG4 LRRC28
SEC62 OR10A4 LGALS9C NLRX1 OR52N4 ALLC LRIT3 ST3GAL4 CPLX2 FUZ ERCC1 TMEM212 GMCL1 COL4A6 GLRA3 ARMCX1 DUSP12 ATAT1 EIF2S1 ANXA1 NUDT19 MYSM1 ABCC2 NFIA OR8B2
WDFY4 LRRCC1 FSCB MT1HL1 STARD10 PATE3 TPBG SLC22A14 PCDHB8 LRIT2 LGI3 TGFB2 FBXO9 REXO2 MAGEA8 TRIM49B SLC38A1 TMPRSS11E CRYM AWAT1 THBS1 PROZ BPNT1 NKAPD1 NASP
OR8K3 ASCL5 TIMM8A CBY1 OOSP4B CXCL10 PSMB11 CASP2 UGT2A2 LELP1 ZNF317 SERPINB5 CCL4L2 CCL4 GOLGA6L2 FAM107B RGS9BP RNF31 MIA WASL-DT EEF1AKMT3 ANKRD42-DT KHNYN NDUFAF1 TBC1D3
FABP1 TBC1D3B MPP3 TACC1 ARHGAP33 RBM45 SEC61G ZNF578 ZNF627 CHAMP1 SLC61A1 RBM3 GRAMD1C CADPS OTOGL ANXA13 CLEC12A GTPBP1 LCE1A TRDN AURKB CNIH4 ADGB AZIN2 AK2
IGSF23 OLFML3 LRAT FAM81B SPATA17 NXF3 GIPR MYO1B DNAJC18 OR10A7 IL6 STAG2 TEX11 SYMPK ASIC1 COL4A5 USP5 ZMPSTE24 MC4R LSM12 RGS8 TRIM13 ADNP2 BUB1 OR10G8
SYCE2 GNB5 NUDT21 OR8H1 PQBP1 AREG PELP1 CD101 CAPN1 ZNF417 MCM7 CNEP1R1 KLHL38 APLP2 OR5A1 C4BPB ADAM29 IFT43 RWDD2A UBE2A UNC13C FPR3 SLC35A5 TARP LY6S
ASGR2 RNF135 MEIOB SLCO1B1 IL17RC A2ML1 SFT2D2 MPHOSPH8 CRYBB2 CDK15 SLC6A18 HLA-DPA1 MARVELD3 LRRC69 HEPHL1 LYVE1 P2RY6 PIGA MTPAP CDH6 HLA-B RPS6KB2 OR4D9 FMR1 EMC1
RGL4 IL26 MBNL1 SCYGR4 SYAP1 JAK3 FBXO47 TIMM50 ZNF761 KRTCAP2 OR10G2 SLN CAMLG TMEM235 PLEKHO2 ENSA DCUN1D1 NT5DC4 SH2D3C EPN3 RNF32 RAB17 PDE4A CPNE9 CATSPER1
STAMBPL1 AK4 SNX8 GPR32 TTBK1 UTP3 ICAM2 TOMM20L MTFR1L NLRC4 MGAM2 URAD TOMM5 CELF5 INAVA SPMIP2 PPM1M GTF2IRD2B SLC38A9 TMEM209 MT3 FOXS1 PIGV ABRACL SEC61A1
MAVS ELP3 ZNF586 ZNF444 PDE4C KLK5 NPIPA8 LCMT1 GLOD5 UMOD CLDN4 ARMCX5-GPRASP2 ZCCHC4 COX4I2 MRLN DUXA ASL TMEM14C SH2D1A RLN3 RBM5 ATP5IF1 DDA1 SPATA31A3 SYNE4
NFKB2 STPG1 CDC42EP5 ECHS1 DVL3 CEP295NL GOLGA8R GOLGA8O CCDC117 ZAN CHTF18 BTBD8 UBE2Z FAAP20 CCDC9 ITIH1 PPP2R3B RAB19 SPSB3 GPHRA FLNC SPRR2D CAPN2 DYNLT4 SYP
TTC21B PFN1 DNM3 TDRD3 DYRK1A YJU2B ZNF705A NPIPA5 ABCA13 RNF148 PAEP LAMC2 PLEKHG4 KRTAP19-5 GKN1 TTLL8 FANCC SYTL1 FUCA2 TCEANC MMP9 STRA6 CLDND1 TBC1D26 L3MBTL3
PRAMEF6 SLC35G2 THOC6 CD68 FGB SLCO2B1 RANBP6 SFTPB PDCD1LG2 ADH7 PCDH17 CD109 TET2 SBSN ACCSL PTTG1 SPEM3 NRXN1 MUC22 SLC13A4 KRTAP19-4 DISP1 MINPP1 LILRB4 DGCR6L
SPATA12 AKR1B10 NGF LAMC1 SPATA31D4 SPATA31D3 FMR1NB TSPAN15 APOBEC2 KCTD20 KRTAP21-3 PXT1 MMACHC LDHA CHODL PSAPL1 SLAMF8 LRRFIP2 ARSH TCL1A NME1-NME2 MSANTD3 KRTAP9-8 KRTAP9-2 KRTAP9-3
KRTAP9-4 PPP3R2 SERTAD1 RRP15 HEPH CRISPLD1 FLG2 STARD8 SLC18B1 TMED9 OTUB2 FER1L6 DNASE2B TMEM102 LMTK2 OR5AS1 SYNPO2L CD99L2 ZNF782 PRSS55 IL23A PIK3CA TMA7B SLC22A7 ATPAF2
MAPRE1 SNX29 NPIPB2 ZNG1F TTLL7 MAPKAP1 SHISAL1 FYCO1 CAMK4 IRF4 ATP23 OR6K6 AQP2 CSTB SMIM10 DDI2 SRPX2 CPNE5 LRRC8B IL9 SEMA3C HSFX4 TSEN15 PCDHB9 ANKRD22
RSL24D1 CLK3 MAPK13 STAB2 MBD3L5 STAC GLMN OR10G7 VASP STARD4 ALDH3A2 S100A11 MAPK15 DGUOK TAC1 STIM1 HTR1E TBC1D19 CELA2B HPGD HSBP1 PKIB SERINC1 SLC14A1 MGAT5B
NDUFB9 KCNMB3 SERPINA12 ADGRE2 SLC26A9 GJA9 MTRF1L QTMAN CCL15 MMP13 GAA PPL DDR2 IFI44L BPI AMMECR1 OAS1 GNG5B OR4D6 LRRC74B ZNF324B RAB11A RSPH3 LEKR1 CD247
APCDD1L TAS2R4 AHCYL1 SERPINB7 RABGAP1 MPV17 ARL14 MX2 SEM1 SCPPPQ1 DOK5 GARIN1B SPMIP5 P4HA3 FASTKD5 LY6K IL32 OR9H1 OR1J1 DUSP14 TMPRSS6 CALHM3 TSC1 MROH2A CCSER2
FKBP2 TRAK2 ZFP92 HKDC1 OR51T1 STK4 AHSG MOGAT3 RBM27 HMCN2 SPATA19 ENGASE MAGED1 BLK SFT2D3 KLHL40 ABCF3 IFTAP CNRIP1 RSRC2 DAGLA WDR18 RFPL4B FCRLB CCDC22
SLURP1 C5AR1 IL6R NAGK RCCD1 MLLT11 RYR1 IFNL3 MINDY1 PRUNE1 SPEM2 LAMB3 ACSF3 GABRG2 SSX7 ZSWIM4 LY6E DNAJC12 SNX13 ARHGAP10 MYG1 TBCE ESYT3 KRTAP4-9 LOC100996750
CARD16 CNTFR GREP1 JAK2 ZBED2 ID1 ARAP3 SDF4 SCYGR5 CYFIP1 DEFB135 RTBDN CAMKK2 PDPR CALB1 COX6A1 ITM2B DCLK1 SAP30BP HSPB7 TRPM1 NLRP11 SPRR1A IQCK SIK2
SBK3 RECQL5 SOCS5 OPALIN HSFX2 TLDC2 CD63 CD300E SPATC1 COX19 DNMT1 INSC DISC1 DPYS S1PR2 GJD3 RPN2 TAF9B PTPN11 NDEL1 LMAN1L SNRNP200 IKBKG CCDC159 CCNI
MICU3 OR8S1 XAF1 RNF151 PCDHB16 ATF7IP2 CSF3 KDM4C RPS3 ZG16 OR56A3 NEK10 ITGB1 IL13RA2 MFAP2 IFI44 DGKB SPINK6 COL10A1 PLPP6 ZNF516 ODAPH GABRR3 CYP2S1 PTN
SFTPA2 REELD1 NAB1 SULT1B1 SLC36A2 GABPB2 CDC42SE1 CRACR2A CLDN15 VAMP4 OOSP4A PADI4 MRC1 ZNF235 MBLAC1 RP1L1 LCE2A MRPL37 OR4C6 LY6G6F GZMK LY6G6F-LY6G6D VTCN1 CABIN1 ZNF485
TDO2 MLPH GPR87 CAPN7 DUSP13A ARRDC4 TMPRSS15 NDUFA2 PRDM9 MYRFL COLEC10 YAE1 AVPR2 SCYGR10 CIITA TECPR2 CINP LPL POLR1B RNF182 IFRD1 MPZL2 NAA16 YOD1 TMEM260
PCNX4 EOLA1 AMPD3 MRPS23 GRIA2 AADACL3 SH2D1B BTNL3 CCDC152 KRT17 PMCH OR10A6 HEATR4 TMCO2 CHD9NB DEFA5 CPNE8 TUBGCP5 IGFBP2 ZNF486 PRX TRIM9 IFNA6 NUCKS1 PLGLB1
EPHA3 OR14A2 MAP4K4 TINAG TTC24 PXYLP1 HMOX1 ZNF226 ZC3H12A GSTA3 SNX27 SIRPA PPDPFL KIF23 NFAT5 SAMD9L RAB3C ZNF774 GALNTL6 KRT28 RCOR3 FKBP1C BZW1 KIF20B FPGT-TNNI3K
SPATA31F1 VPS25 THSD4 CBLL1 PRAMEF20 MRPS35 SLC8A1 OR2G6 ZDHHC2 DCAF4L2 MPDU1 EXOC1 UFC1 CEP152 BRIP1 OR14L1 ASB11 PRR9 CLEC4E HTN3 DCSTAMP DMAC1 PDSS2 TRAPPC8 INO80B
BPIFB1 SLC26A4 ERC2 SPTA1 ZNF396 HOXC6 PCMT1 DENR RRAGC DTD1 TRIM38 TRIM64C SLC35B1 IL19 SNTN CHRNB4 TCP11 ELF5 POLR1H OR13G1 TRIM49D2 TAS2R10 OR4N4 CASP14 MYOCOS
OR4N4C CLRN3 SLC7A4 PRXL2C GALNT15 ARRB2 RASSF3 ECRG4 CD200R1 ISX DNAH1 MPP4 OR52B2 TTC12 RHOA GTF2E2 FHIP1A PRMT8 CFB GOLGA8B MYLK4 DYTN AGR2 POPDC3 PRPF18
OR2G3 LMLN GCC1 SLC25A10 LCA5 CHCHD2 PYGO2 AGXT2 TP53 METTL6 ZNF142 RPAP3 OR4F15 TRIM43B PRAMEF15 GPD1L POSTN SSBP4 CASD1 RNASE9 NFE2L1 RIC3 AQP12A KLK12 KCNMB4
OR4K3 ZNF814 SATB2 SEPTIN5 LPCAT2 SACM1L OLR1 PLS1 CDCA4 OAS3 EZHIP VAV1 CLDND2 MRPS16 GZF1 U2SURP CTSW XPOT KRTAP5-2 LYPLA2 ABCA5 NPIPA2 NPIPA3 CBY3 BET1
GPR26 CPNE2 NELFCD CYB5B PDPK1 CEACAM6 PHF19 VEGFD CIMIP7 MUC17 DEFB4A MAFF RHOJ ZNF25 PCCA CEP20 PBOV1 CCDC63 LENEP MAS1L PCDHA4 BLNK GAL3ST3 MIDN NIP7
RNF113B GPR149 CLUH SV2A ALAS2 ABCC1 S100A4 S100A3 LBP AP1M1 LCE3A SYNE2 CABP5 ZNF821 PECAM1 COBLL1 PLEKHA6 ADIPOR2 CFAP69 MUS81 EQTN PCP4L1 OR10H1 STN1 NHERF4
GPR148 HLA-G EIF1B TACO1 SLC29A3 FUT5 APOBEC1 METAP2 PRAMEF7 DCTN3 TIAM2 TRIOBP CLDN10 AZIN1 HRCT1 ALDH3B2 BFAR PARN HLA-E DAND5 LIMK1 NOL12 CD70 CES4A SMIM40
HESX1 APPL1 PSMD14 TMEM62 LPP PRKAB1 LMO3 PCDHA1 SPINK7 OMD KRTAP19-6 STRADB GYG2 FDXACB1 CFAP126 LNX1 GTF2I PXMP2 ZNF564 GBP6 KLF9 OR10A3 MSANTD4 PIP5KL1 TIMM10
EIF4A3 LCE1B FURIN DCT P2RY10 UGT2B10 RPL26L1 UGT2B28 TGIF1 LRIG3 KICS2 GPC3 DAPP1 MSH2 SERPINB10 MYH1 MIS18A PRKD1 TIMP4 GCNT7 SDR42E1 HFE KLHL9 GDPD1 OR52I1
NCK2 SPINK1 OR4D10 MAGEC3 COL17A1 MATN3 TYK2 QRSL1 RTN4IP1 NEU4 OR2T6 MINDY4B ICOS ALG1L2 SLC35A3 APH1B SNPH DDO POLR2H RIN3 TRAPPC6A BLOC1S3 SEC22B OR51Q1 GPAT2
GNAT2 OR2AG2 MS4A3 RWDD2B MANEA SLF2 CCT3 RNASE4 PGC ZNF506 ZDBF2 ARHGAP9 MOB1B SMIM20 S100A7A CR2 CHEK1 OR10H4 DEFB108B FCRL1 ARSG ZNF595 OR8B3 SMC5 MYO1A
CAPSL HADH SLC13A1 IFIT1 PGA3 ATP5MGL DRC8 GEMIN7 CCNB2 TIPE3 LYPD6B GALNT17 TET1 PFKFB2 GPR4 TMEM272 CREB5 CCNB3 ATP6V1D MAGEA2B SPACA5B KCNJ1 TPD52L1 SPANXA2 KIF2C
OCSTAMP SPANXB1 CPAMD8 CFAP221 PCDHB7 DNAI7 PTGDR SAXO2 NPIPB8 EFL1 DMD TRIM28 SUPT7L RNF224 SMCO2 ZNF587 PIK3CG CNGA3 ATP6V1G3 H2AB1 H2AB2 MED12 METTL1 CSTA PLXNA1
TNFAIP2 ARMS2 GALNT2 YEATS4 OR6C1 ACP6 PTPN4 GOLT1A OR11G2 S100A7 RUNDC3A MAGEA4 ZNF99 EME1 PPEF2 MRPL41 ZNF282 BCDIN3D CAPN9 TRIM26 GNPDA2 SEMA4C ATP10B ZNF708 OR5T1
GXYLT2 OR2H2 TEN1 ZNF100 ZNF91 ITGAD SPACA4 ETFRF1 GHITM LAMB1 SNRPD2 FAM53C NSFL1C ARRDC2 QPCTL SMARCAD1 KHDC1L PTGES2 CENPI ATXN7L2 STXBP2 TTLL10 SLC44A5 MKNK2 OR1B1
SPATA31C1 SSTR2 IFI27L2 STON1-GTF2A1L FFAR1 STK11IP KCNH8 UBASH3A RASSF6 DEFB103B ATN1 FOXR1 CHMP4B PCSK9 SSX2IP KCNH7 FLNB CTRL PIGO NSRP1 CHRNA4 GP1BB CLTA ATCAY FICD
NRBP1 DYNC1H1 TXNDC2 OR2Y1 TPTE TMEM44 PIP5K1A IQUB CCDC32 DAG1 CTSA PLAC9 RCE1 ZNF146 RPS3A OR7A10 DDX60L FAR1 CA1 WIPF2 TSPAN6 GBP5 OR4C13 TAGAP OR12D2
TRIM24 RASA2 CNKSR2 RNASE3 PLAC1 PRAMEF1 OR14J1 CLCA4 COL28A1 TMEM207 ZSWIM5 LGSN GPR35 SCRN3 CIRSR GPR150 OR10Z1 CPLANE1 ERLN ZBTB38 FBXW10B MAML1 CPA5 OR2AK2 SFR1
RFC3 MAGEB3 MNDA SOD1 PRAMEF12 BUB1B-PAK6 CSNK2A2IP BCL11B FBXW8 FCRLA CCT2 AP2B1 IQCJ-SCHIP1 IQCJ DUSP21 CDC42SE2 TRAF3IP3 ERLEC1 CPA2 NSD1 CD200R1L OR8G5 UGT1A7 TTC23 ERBB3
DHFR2 ZNF41 SGCG FNDC3A GBP7 OR2T10 STAM TRIM32 OR4F29 OR4F21 MRPL50 OR4F16 ZNF197 SEC11C ADGRF1 PLXNA3 SPDYE11 ELK4 ATG10 SLC25A15 RB1CC1 SPDYE17 PROC SPDYE12 CCDC91
ANKRD28 PI3 SLC23A1 TRIM72 RAB9B TVP23A GPT IL2RG EGFL6 ZNF256 SLMAP MAML2 SPRR5 GJE1 CLEC4A DCP2 CTNNA2 LRRC41 PPARGC1A TMPRSS11F OR8D2 MAGI1 FOXN2 GNE MS4A7
ATRAID SLC22A6 MS4A14 MOCS1 IL1B HMHB1 GPR18 PTPRE PSKH2 ZFAND2B CASR HIGD1B TM4SF20 TIPARP AIMP1 SF3B6 GPR65 KRTAP9-1 GIMAP1 GIMAP1-GIMAP5 AXL TRIM23 SCN2A WDFY2 UCP3
SDR16C5 LRRC72 PCP4 UNC93B1 DPYD SLC6A13 SOFU1 ATXN7L3B ATP10D GPATCH2L CYP2C9 OR11H6 F5 BLOC1S5 PSPN H2BC21 H2AC20 KLHDC10 SLC34A2 TDRD1 ZP4 OR8J1 HYLS1 IFT54 SULT1A1
SYVN1 FAM240B HSD17B4 BPIFA1 BLTP3A IL21 FOLR3 RRM1 ACOT11 MPV17L MIPOL1 GSTO2 ANGPTL7 IL17D ZNF649 DSCAM TDRD6 ATP6V1F MBNL2 UGT2A1 NEIL3 R3HDM2 CDKAL1 BCO2 TEAD1
DNAJA1 APTX TPRA1 IFNW1 NSDHL UNC93A TOMM40 PPT2 LCE5A SH3RF2 POLR2F STK39 GALNTL5 RPA3 ZNF732 KAT2A CHD4 GLP2R STX19 GSG1L2 ACTR3B WDR48 BLVRA DHRS9 WAS
FBXO6 TAS2R1 ATP11C ATP11B ERVFRD-1 CBLIF SMIM46 ITGA2 OR5B3 OR6C68 HERPUD2 CSAG2 CEACAM16 CD1E ALOX12B MARK4 FAM161B COQ6 ZNF556 CBLL2 LY6G5B VSIG4 OR4A5 ISL1 PPA1
RPS26 INO80C TRHDE HTR3D HNMT PIK3R5 FAM110B CRISP2 ST3GAL3 FAM237B PPAN-P2RY11 IFITM2 GUCY1A1 NBPF4 SLC48A1 GPR62 ARHGEF15 OR1A1 SPDYE6 SNX24 SNAPIN IGSF22 RLIG1 DDX20 NDUFS2
MIDEAS NRROS ADGRG4 SEMA4G FXYD4 ZNF19 LSM10 LDLRAD3 SMCR8 EML3 DDX42 ZNF439 OR6C4 CBY2 RBP7 CROT PCDH10 LIPN SLC26A2 COX7A2 SMCHD1 USP14 TSC22D3 CFAP44 ARHGEF6
SZT2 MED8 NEK11 TUBA4A IFNAR2-IL10RB DPEP2NB ZNF669 AGPS NFE2L2 SLCO1B3 GNAI3 ANKRD53 MTAP FAR2 DLEC1 ZNF837 RIMKLB EDC3 GPHA2 PAGE5 VWF HLA-DQA2 POM121 RBAK-RBAKDN DHX8
DSEL EPSTI1 DCLRE1B MYL2 MMP27 TLK2 TYRP1 LIX1L IPCEF1 DIS3L USP20 SNCA L3MBTL1 RPS5 UQCRB ACOT13 TDP2 VRK2 ESPL1 METTL9 NIM1K CST2 RGS3 NDFIP2 SLC51A
MAPK8IP3 ZDHHC19 TAB3 CHURC1-FNTB FAM151B SSR2 ATG101 RPL3L CDKL1 FKBP3 TWF2 DPEP1 CNGA2 ERVV-1 KRT1 FGFRL1 PAPOLG EIF3G OGN SLC7A8 PSMA2 CBR3 NPEPPS OLAH CATSPER3
RGS18 CIART DEGS1 TTC23L ZUP1 RIMOC1 MMAA ZSCAN4 FOXO3B EID3 ACTL6A MT1G PRKCH FARSA OR7D4 NIBAN3 ANKRD9 RPS27 CANX GMNN GFI1B APOL5 OR51D1 DNAJC6 CNNM2
ZNF311 RNF114 TMEM237 HLA-DMB TAS2R8 OVGP1 COL6A6 CCDC97 OR10P1 FOLR2 VDAC2 SEMA4B GGA3 TTLL1 P2RY2 TRPM5 CLEC2L HRC IL25 ZNF84 UGT2B17 WFDC2 STK38L STT3B SLC4A3
TDRD12 GNA15 GOLGA6L22 PACRGL BUB1B MEP1B PRPF38B GOLGA6L25 SERP2 SIGMAR1 SETD7 S100A14 ZMYND12 IL12A OR10W1 PPCS CMTR1 PMEL STC1 WSB1 TPST2 RALYL ZMAT2 HPRT1 EEF1AKMT4-ECE2
IPO5 TLCD1 RPL36 CASP8 IFITM3 DNAJC8 BPIFA2 WSCD1 HROB MAOA ABHD4 RBBP8 GAPVD1 CHID1 ZNF273 CD300A NR1H3 ATG3 AANAT FUBP1 AFF3 BPY2C CLDN25 NHERF2 ZNF385C
SLC51B UBR2 WDR24 PLEKHM1 FTCD OR4C12 FBXW9 TMCO6 AIFM1 UBXN1 GIPC2 TEKTIP1 ARK2C TNRC6B AASDHPPT ZNF429 NAA20 ARIH2 RRAS TRIM63 GATA4 RPL22 TMEM270 AEBP2 LDHC
VCX PGLYRP2 VCX3B GPS2 CABP7 TULP2 NDUFAF3 SLX1A SLX1B SUGP1 SMIM9 EDDM3B C1GALT1C1 SIX2 TSSK3 RTCA KIAA0232 GPR37L1 PITHD1 RNFT1-DT KRT2 GNS SPATA45 TMEM184B OSBPL2
VPS18 OR51G1 TBC1D30 EPB41L1 TPGS1 PEDS1 FREY1 MRPL17 GCDH PATJ ZNF800 TIRAP GOLGA8T GOLGA8Q GOLGA8N GOLGA8J GGA2 DRC7 TXN2 IRGC MRAP SIL1 ZNF530 ZNF738 BCAS3
RNF141 RBM15B CYGB ARSF SIGLEC8 RNF41 TINCR MREG SPSB1 OVOL3 ST3GAL6 ACSL5 PABIR3 LDLRAD2 DEFB136 IFI35 SLC7A9 GNA11 NPIPB15 ZNF676 RASL12 ZFYVE16 ANGPTL4 AZU1 ANKS3
NOL3 PEAR1 CELA3B KBTBD13 RPL19 LAMTOR4 TRNAU1AP CRPPA DNAAF8 CUZD1 HSPA14 ZNF346 UIMC1 MSANTD7 SPDYE13 SPMIP10 TRPV2 INKA1 SIGLEC12 INSIG1 IDH1 PILRB SLC7A14 BRWD1 PRKG2
GALP DHRS1 TRIM65 ATG7 OR5A2 AAMP STOML2 CSF2 SPMIP6 B4GALNT2 CACNA1F ERVW-1 GOLGA8G MAPK6 OTUB1 SIGLEC6 SELPLG DNAJC4 SAA4 CLDN12 PCBP4 TBC1D13 CCDC86 NWD1 TIPIN
RGPD1 PLIN4 SYCP1 MTFMT TRIP10 PCDHAC2 AKIRIN1 ARL6IP4 HSD3B2 SH2B1 VPS13D SAP130 OR3A3 RNF222 PM20D1 SIRAL2 AMHR2 METTL27 PDCL RNASEH2A YJEFN3 YIPF2 MYADM GOLGA6A MFNG
PPP1R37 TUB SLC22A8 OPTN RPS24 SRRM1 HSPB1 ABHD2 IPO9 GRAPL RPEL1 MID1IP1 RPTOR EXO5 SDR9C7 LDHD TFPI CUL5 NSD2 TEX44 SMIM42 GOLGA6L6 NOX5 DCHS2 MPP2
STK33 RPUSD1 GOLGA6L1 MRPL33 SMC6 SCAMP3 GOLGA6L10 GOLGA6L24 GOLGA6L26 DEFB134 ASAH2B ANXA9 CPSF2 KTN1 NOMO3 NOMO1 SCRN2 GALR3 TPM4 ZNF285 HSP90AB1 NR1I2 GET3 ITGA2B TTC28
MMAB RNF125 TEKT2 VHL ATP6V1E1 NUP214 TRRAP CBFA2T2 RRP1B RAB25 ZNF551 NCKAP1L RBM6 ZNF714 ASB16 MEI1 LRRC14B QTRT1 AKAP14 FAM180B SLC5A4 C1QTNF1 ZNF267 FZR1 RPSA2

Link: https://ncbi.nlm.nih.gov/gene/54796
